# hypoplastic left heart syndrome

Organism: Rattus norvegicus
Source: Rat Genome Database disease ontology annotations
Evidence codes: ISO sequence orthology; ISS sequence or structural similarity

A congenital heart disease characterized by abnormal development of the left-sided structures of the heart.

Genes annotated directly (22):
- Myh7 (myosin heavy chain 7): ISO PMID:27789736
- Nkx2-5 (NK2 homeobox 5): ISO from CTD; ISS from MouseDO
- Tbx1 (T-box transcription factor 1): ISO from ClinVar PMID:28492532
- Spop (speckle type BTB/POZ protein): ISO from ClinVar PMID:25741868
- Pcdha13 (protocadherin alpha 13): ISO from CTD PMID:28530678
- Capn2 (calpain 2): ISO from CTD PMID:37663545
- Chd7 (chromodomain helicase DNA binding protein 7): ISO from ClinVar PMID:16763960
- Rbfox2 (RNA binding fox-1 homolog 2): ISO PMID:27485310
- Tsc2 (TSC complex subunit 2): ISO from ClinVar PMID:25741868
- Gja1 (gap junction protein, alpha 1): ISO PMID:11470490
- Kmt2d (lysine methyltransferase 2D): ISO from ClinVar PMID:25741868
- Haao (3-hydroxyanthranilate 3,4-dioxygenase): ISO from ClinVar PMID:25741868
- Sap130 (Sin3A associated protein 130): ISO from CTD PMID:28530678; ISS from MouseDO
- Dnah5 (dynein, axonemal, heavy chain 5): ISO from ClinVar PMID:11788826
- Hand1 (heart and neural crest derivatives expressed 1): ISO from ClinVar PMID:17576681
- Arid1a (AT-rich interaction domain 1A): ISO from ClinVar PMID:23097632
- Pcdha9 (protocadherin alpha 9): ISO from CTD PMID:28530678
- Notch1 (notch receptor 1): ISO from ClinVar PMID:15472075
- Kynu (kynureninase): ISO from ClinVar PMID:25741868
- Myh6 (myosin heavy chain 6): ISO from ClinVar PMID:21378987
- Foxp1 (forkhead box P1): ISO PMID:18344372
- Tbx4 (T-box transcription factor 4): ISO from ClinVar PMID:25741868

Genes annotated directly: ISO from ClinVar (5):
Cacna1c Cfap53 Etv2 Myrf Tbx20

Identifier: DOID:9955
Synonyms: HLHS; left heart hypoplasia syndrome
Parent terms: is a congenital heart disease; is a syndrome
Child terms with annotated genes: Hypoplastic Left Heart Syndrome 2 (1); Hypoplastic Left Heart Syndrome 1 (1)
